Organism: Rattus norvegicus
Source: Rat Genome Database Pathway Ontology annotations
Evidence codes: IEA electronic annotation

Genes annotated directly: IEA from KEGG (66):
Atp1b3, Adcy3, Fxyd2, Slc9a3, Ldlr, Atp1b4, Aqp1, Abcg5, Gnas, Sult2a1, Slc4a5, Abcb1a, Nr1h4, Slc22a7, Aqp4, Prkx, Adcy9, Abcg8, Atp1b1, Abcb1b, Slco1b2, Kcnn2, Abcg2, Slco1a6, Adcy5,
Abcb4, Adcy1, Prkaca, Slc10a1, Baat, Prkacb, Adcy4, Slco1a8, Slc2a1, Abcc4, Rxra, Scarb1, Atp1b2, Slc4a2, Atp1a2, Adcy7, Nr0b2, Hmgcr, Slc10a2, Adcy8, Sctr, Slc22a1, Abcb11, Adcy2, Cftr,
Slc9a1, Atp1a3, Aqp9, Slc27a5, Adcy6, Slc5a1, Slc22a8, Slco1a4, Abcc2, Atp1a4, Aqp8, Slc4a4, Atp1a1, Abcc3, Ephx1, Cyp7a1

Pathway: bile acid transport pathway
Bile acid absorption by the intestinal epithelium and hepatic recycling collectively group the transport pathway of the important molecules of cholesterol catabolism.
Identifier: PW:0000834
Parent terms: is a transport pathway
